# Female pattern alopecia (disorder)

Organism: Homo sapiens
Source: DisGeNET, all sources
Class: Disease or Syndrome

Score 0.3 or more (15):
PARP1 AR RHOA ABCC2 CRH MTHFR PRKAR1A SRD5A2 SUPV3L1 VDR ZFP36 TNFRSF10A BRD4 ZDHHC13 HR

UMLS: C0263477
